Kinase: NEK1 (NIMA related kinase 1)
Species: Homo sapiens
Database: PTMsigDB
Category: kinase substrate sites from in vitro kinase-to-phosphosite screens

Substrates and sites (95):
- SCAMP2 (secretory carrier membrane protein 2): T109
- PABPC1 (poly(A) binding protein cytoplasmic 1): T319; T321
- SART1 (spliceosome associated factor 1, recruiter of U4/U6.U5 tri-snRNP): T430
- TPI1 (triosephosphate isomerase 1): S106; T214; T173
- YBX3 (Y-box binding protein 3): T366; T158
- MDH1 (malate dehydrogenase 1): S243
- PSMD4 (proteasome 26S subunit ubiquitin receptor, non-ATPase 4): T264
- NUMA1 (nuclear mitotic apparatus protein 1): T1838
- NUCB1 (nucleobindin 1): T148
- CNPY2 (canopy FGF signaling regulator 2): S74
- RCN1 (reticulocalbin 1): T185
- ANXA1 (annexin A1): S170
- PHGDH (phosphoglycerate dehydrogenase): T78
- TPM4 (tropomyosin 4): T237; T241
- RPL18 (ribosomal protein L18): S130; T122
- RSL24D1 (ribosomal L24 domain containing 1): S68
- RPL35 (ribosomal protein L35): T59; T64
- UBAP2L (ubiquitin associated protein 2 like): S247
- PPA1 (inorganic pyrophosphatase 1): T245; T246
- GPATCH4 (G-patch domain containing 4 (gene/pseudogene)): T271
- RPS11 (ribosomal protein S11): T6
- SPAG9 (sperm associated antigen 9): S190; T404; T191
- GAPDH (glyceraldehyde-3-phosphate dehydrogenase): S148; T153
- PYM1 (PYM1 exon junction complex associated factor): T121
- VIM (vimentin): T436
- GPS1 (G protein pathway suppressor 1): S479
- EPRS1 (glutamyl-prolyl-tRNA synthetase 1): T745
- NEK1 (NIMA related kinase 1): S428; S414; S418
- LMO7 (LIM domain 7): T354
- ERH (ERH mRNA splicing and mitosis factor): T4; T11
- TUFM (Tu translation elongation factor, mitochondrial): T430; T433
- PEX19 (peroxisomal biogenesis factor 19): S109
- NUCLEOLIN (nucleolin multifunctional protein): S356; S532
- ARFGAP2 (ARF GTPase activating protein 2): S261
- RPS8 (ribosomal protein S8): S159
- HSPA9 (heat shock protein family A (Hsp70) member 9): S200
- MYL6B (myosin light chain 6B): T101
- KIF5B (kinesin family member 5B): S950
- ATXN2 (ataxin 2): S508
- P0DN76: S7; T11
- KRT18 (keratin 18): S323
- RPL19 (ribosomal protein L19): S122; S13
- TFG (trafficking from ER to golgi regulator): S8
- EEF1D (eukaryotic translation elongation factor 1 delta): T125; T129; T73
- RPS2 (ribosomal protein S2): T285
- RPL26 (ribosomal protein L26): S23
- NME1 (NME/NM23 nucleoside diphosphate kinase 1): T7; T94
- HMGB1 (high mobility group box 1): T22
- RPL8 (ribosomal protein L8): T143
- S100A6 (S100 calcium binding protein A6): S46; T43
- ZRANB2 (zinc finger RANBP2-type containing 2): S188
- UBA1 (ubiquitin like modifier activating enzyme 1): T642
- STAT1 (signal transducer and activator of transcription 1): S640
- CLINT1 (clathrin interactor 1): T271
- CNOT12 (CCR4-NOT transcription complex subunit 12): S724
- FXN (frataxin): T83
- KPNA2 (karyopherin subunit alpha 2): T73
- LARS1 (leucyl-tRNA synthetase 1): T721
- MYH9 (myosin heavy chain 9): S1915; S1916; S1892; T1313; T1151; T1155
- ENO1 (enolase 1): S419; T100
- SUB1 (SUB1 regulator of transcription): S104; S111
- RAD23A (RAD23 nucleotide excision repair protein A): S302
- LDHB (lactate dehydrogenase B): S320
- CCT2 (chaperonin containing TCP1 subunit 2): T474
- HNRNPU (heterogeneous nuclear ribonucleoprotein U): T535; T513
- Q5VTE0: S224; T226
- LIMCH1 (LIM and calponin homology domains 1): S1291
- NAP1L1 (nucleosome assembly protein 1 like 1): T64
- DSP (desmoplakin): T61
- CAPZB (capping actin protein of muscle Z-line subunit beta): S245
- CHMP4B (charged multivesicular body protein 4B): T101
- JPT1 (Jupiter microtubule associated homolog 1): S33
- ALDOA (aldolase, fructose-bisphosphate A): T49
- MYL6 (myosin light chain 6): T22
- ANXA5 (annexin A5): S116; T111
- ANXA2 (annexin A2): S127; T163
- HSPB1 (heat shock protein family B (small) member 1): S176; T180
- SRRM2 (serine/arginine repetitive matrix 2): S1054; T1043
- LSM14B (LSM family member 14B): S349
- INF2 (inverted formin 2): S1194; T1206
- H1-10 (H1.10 linker histone): S2
- RPS17 (ribosomal protein S17): T102
- HNRNPK (heterogeneous nuclear ribonucleoprotein K): T70
- HNRNPA2B1 (heterogeneous nuclear ribonucleoprotein A2/B1): S318; S324
- H1-4 (H1.4 linker histone, cluster member): T18
- H2BC13 (H2B clustered histone 13): T91; T97
- CEP170 (centrosomal protein 170): S551
- PKM (pyruvate kinase M1/2): S77; T454; T80
- VCP (valosin containing protein): S7; S13
- RPS14 (ribosomal protein S14): T140
- TUBB (tubulin beta class I): T285; T290; T55
- NPM1 (nucleophosmin 1): T250
- RPS28 (ribosomal protein S28): S4; T21; T38
- YWHAB (tyrosine 3-monooxygenase/tryptophan 5-monooxygenase activation protein beta): S4
- HNRNPH1 (heterogeneous nuclear ribonucleoprotein H1): S281
